# GMP biosynthetic process

Organism: Dictyostelium discoideum
Source: Gene Ontology annotations
Aspect: biological process
Evidence codes: IBA biological aspect of ancestor; IEA electronic annotation; ISS sequence or structural similarity

The chemical reactions and pathways resulting in the formation of GMP, guanosine monophosphate.

Genes annotated directly (3):
- guaB (IMP dehydrogenase): involved in, IEA
- guaA (GMP synthetase): acts upstream of or within, ISS PMID:1885577 | involved in, IEA; IBA
- hprT (hypoxanthine phosphoribosyltransferase): involved in, IEA

Identifier: GO:0006177
Synonyms: GMP anabolism; GMP biosynthesis; GMP formation; GMP synthesis
Parent terms: is a purine ribonucleotide biosynthetic process; is a purine ribonucleoside monophosphate biosynthetic process; is a GMP metabolic process
Child terms with annotated genes: GMP salvage (1)
